Organism: Homo sapiens
Source: Harmonizome dataset HMDB Metabolites of Enzymes
Set type: metabolite
Association: protein-metabolite associations by manual literature curation
Measurement: association by literature curation

Genes (34):
MTTP, APOC3, CETP, CES1, PNLIPRP2, PNLIP, SLC27A1, MOGAT2, LIPE, LPL, LIPC, LIPA, APOB, CPT1A, P4HB, MOGAT3, CPT2, PNPLA3, LIPF, MOGAT1, DGAT1, APOA5, CD36, PNPLA4, APOA1,
CEL, LIPG, CPT1B, DGAT2, APOE, APOA4, PLB1, PNLIPRP1, MGLL

Gene set: TG(18:1(11Z)/18:3(9Z,12Z,15Z)/18:1(11Z))
Link: http://www.hmdb.ca/metabolites/HMDB49555
